Organism: Homo sapiens
Source: Enrichr library Rare Diseases AutoRIF ARCHS4 Predictions
Set type: genes associated with a disease
Resource: https://amp.pharm.mssm.edu/geneshot/

Genes (200):
A1BG, AADAC, ABCB11, ABCB4, ABCC6, ABCG8, AC093642.5, ACOT12, ACOX2, ACSL1, ACSM2A, ACSM2B, ACSM5, ACSS2, ADH1A, ADH1B, ADH4, ADH6, AFM, AGXT, AGXT2, AKR1C4, ALB, ALDH1L1, ALDH2,
ALDH4A1, AMBP, AMDHD1, ANG, ANGPTL3, AOX1, APCS, APOA5, APOC1, APOC2, APOC3, APOC4-APOC2, APOF, APOH, ARG1, ASGR2, ATXN2, BAAT, BHMT, BHMT2, C2, C3P1, C4A, C4B, C4BPA,
C5, C6, C8A, C8B, C9, CDK13, CES1, CFB, CFHR1, CFHR2, CFHR3, CFHR4, CFHR5, CPB2, CPN2, CYB5A, CYP2A6, CYP2B6, CYP2C8, CYP2C9, CYP2D6, CYP2E1, CYP46A1, CYP4A11, CYP4A22,
CYP4F2, CYP4F3, CYP8B1, DCLK3, DGAT2, DMGDH, DPYS, EHHADH, EPHX1, F11, F12, F13B, F2, F7, F9, FCN2, FCN3, FGA, FGB, FGG, FGL1, FMO3, FMO5, FTCD, GBP7,
GCKR, GLYAT, GLYATL1, GLYCTK, GNMT, GPAM, GYS2, HAO1, HAO2, HGD, HGFAC, HPD, HPN, HPR, HPX, HRG, HSD11B1, HSD17B6, IFNL1, IGFALS, INHBC, ITIH1, ITIH3, ITIH4, KNG1,
KRIT1, LPA, LRG1, MASP2, MAT1A, MBL2, MLXIPL, MST1, MTND4P20, NAT2, NR1I2, OIT3, ORM1, ORM2, OTC, PAH, PC, PCK1, PGLYRP2, PIPOX, PLG, PLGLB2, PON1, PROC, PRODH2,
PRR11, RBP4, RETSAT, RP11-123C5.5, RP11-34P1.4, RP11-35N6.6, RP11-552O4.2, RP11-574M7.1, RP11-586E1.1, RP11-91P24.1, RP3-455J7.3, RP4-608O15.3, RP5-966M1.6, RPS4XP5, SAA1, SAA2, SAA2-SAA4, SAA4, SARDH, SDS, SEC16B, SERPINA1, SERPINA10, SERPINA4, SERPINC1,
SERPINF2, SHMT1, SLC10A1, SLC22A1, SLC22A7, SLC25A47, SLC2A2, SLC38A3, SLCO1B1, SLCO1B3, SPMIP3, TAT, TDO2, TFR2, THRSP, TMPRSS6, TMT1A, TSC22D2, UGT1A3, UGT1A4, UGT2B10, UGT2B4, UGT2B7, UROC1, VTN

Gene list: Chromosome 9 tetrasomy 9p
